Disease: neurodevelopmental disorder with central hypotonia and dysmorphic facies
Species: Homo sapiens
Database: GenCC gene-disease validity submissions
Identifier: MONDO:0859232

Genes (1):
- HDAC4 (histone deacetylase 4): limited (autosomal dominant, Ambry Genetics); strong (autosomal dominant, Labcorp Genetics (formerly Invitae)) PMID:33537682; strong (autosomal dominant, G2P) PMID:33537682; strong (autosomal dominant, PanelApp Australia) PMID:20691407 PMID:24715439
